# interstitial lung disease

Organism: Homo sapiens
Source: DISEASES (Jensen lab), experiments channel; confidence from 1 to 5

A lung disease that is characterized by inflammation and altered lung interstitium compromising pulmonary function and often has symptom shortness of breath, dyspnea, and/or cough.

Genes annotated directly: confidence 1, TIGA (5):
- HTR1A (5-hydroxytryptamine receptor 1A)
- TRIM4 (tripartite motif containing 4)
- GJC3 (gap junction protein gamma 3)
- CGA (glycoprotein hormones, alpha polypeptide)
- HTR1E (5-hydroxytryptamine receptor 1E)

Genes annotated directly: confidence 2, TIGA (4):
AP2A2, MUC5AC, MUC6, STH

Further genes annotated to more specific terms (114):
ABCC10 ACTRT3 AKAP13 AP4M1 ARFRP1 ATP11A AZGP1 BAHD1 BRSK2 CCDC32 CCDC9B CDC42EP5 CHST14 CLPTM1L CNPY4 COL11A2 COL14A1 COMMD10 COPS6 CRHR1 CRIP3 DEPTOR DISP2 DLK2 DPP9
DSCC1 DSP ELFN1 FAM13A FEM1A FNDC11 GMEB2 HBA1 HBA2 HBM HBQ1 HBZ HELZ2 HLA-DOA HLA-DPA1 HLA-DPB1 INAFM2 IVD KANSL1 KIAA1143 KIF15 KLHL25 KNL1 KNSTRN LAIR1
LAIR2 LENG8 LILRA4 LIME1 LRRC31 LRRC34 LRRIQ4 LUC7L MAD1L1 MAPT MBLAC1 MCF2L MCM7 MECOM MPG MRM2 MUC5B MYDGF MYNN NPRL3 PCSK6 PHGR1 POLR3K PTPN14 RAD51
RHBDF1 RMDN3 RPUSD2 RTEL1 SELENOS SEMA6A SH3PXD2A SLC22A7 SLC2A4RG SLC6A18 SLC6A19 SLK SMYD2 SNRNP25 SNRNP48 SNRPA1 SPPL2C STMN3 STN1 TAF2 TAF6 TERT TGM4 TICAM1 TIGD2
TIPE1 TJAP1 TMEM42 TNFRSF6B TOLLIP TTBK1 TTYH1 ZBTB46 ZDHHC3 ZGPAT ZKSCAN1 ZNF3 ZNF318 ZSCAN21

Identifier: DOID:3082
Synonyms: alveolitis; diffuse parenchymal lung diseases; ILD; interstitial lung diseases; interstitial pneumonia; interstitial pneumonias
Parent terms: is a connective tissue disease; is a lung disease
Child terms with annotated genes: granulomatosis with polyangiitis (6); pulmonary fibrosis (109)
